SU11274
Homo sapiens, Probes & Drugs

Targets (8):
- CCNE1 (cyclin E1): biochemical pActivity 6.31
- CDK2 (cyclin dependent kinase 2): biochemical pActivity 6.31
- KMT2A (lysine methyltransferase 2A): biochemical pActivity 4.8
- MEN1 (menin 1): biochemical pActivity 4.8
- MET (MET proto-oncogene, receptor tyrosine kinase): inhibitor; biochemical pActivity 8.0; cellular pActivity 6.73
- PTK2B (protein tyrosine kinase 2 beta): biochemical pActivity 7.98
- RECQL (RecQ like helicase): biochemical pActivity 4.55
- RORC (RAR related orphan receptor C): biochemical pActivity 4.58
